SOCS4 (Homo sapiens): relations recorded in curated interaction databases

SOCS4 interacts with APP (BioGRID) [PMID 21832049]; ATG4B (BioGRID) [PMID 16169070]; BSCL2 (IntAct) [PMID 32814053]; CNMD (IntAct/BioGRID) [PMID 25814554]; CUL5 (IntAct/BioGRID) [PMID 21145461, 28514442, 31253590, 33961781]; DMWD (IntAct) [PMID 32814053]; EGFR (BioGRID) [PMID 17997974]; ELOB (IntAct/DIP/BioGRID) [PMID 17997974, 23990909]; ELOC (IntAct/DIP/BioGRID) [PMID 16643902, 17997974, 23990909]; FRS3 (IntAct/BioGRID) [PMID 25814554]; GARS1 (IntAct) [PMID 32814053]; GRB2 (IntAct/BioGRID) [PMID 25814554]; HTRA2 (IntAct) [PMID 32814053]; HTT (IntAct) [PMID 32814053]; JPH3 (IntAct) [PMID 32814053]; KBTBD7 (BioGRID) [PMID 16169070]; LDHAL6B (IntAct/BioGRID) [PMID 25814554]; LUC7L2 (BioGRID) [PMID 16169070]; MDFIC (BioGRID) [PMID 21988832]; NR4A1 (BioGRID) [PMID 21988832]; PALS1 (IntAct/BioGRID) [PMID 25814554]; PANK2 (IntAct) [PMID 32814053]; PIK3R3 (IntAct/BioGRID) [PMID 25814554]; PINK1 (IntAct/BioGRID) [PMID 25814554]; PLPP6 (BioGRID) [PMID 25814554].
SOCS4 interacts with RBP7 (IntAct/BioGRID) [PMID 25814554]; RNF7 (BioGRID) [PMID 33961781]; SPRED1 (IntAct) [PMID 32814053]; SPRY1 (BioGRID) [PMID 21988832]; SPTLC1 (IntAct) [PMID 32814053]; SQSTM1 (BioGRID) [PMID 16169070]; TEKT4 (IntAct/BioGRID) [PMID 32296183]; TNK2 (IntAct/BioGRID) [PMID 25814554]; VWF (BioGRID) [PMID 21988832]; ZRANB1 (BioGRID) [PMID 35944360].